# RP11-166O4.5

Organism: Homo sapiens
Source: miEAA, NPInter mature

microRNAs (2):
hsa-miR-1298-5p, hsa-miR-382-5p
